Organism: Homo sapiens
Source: Alliance of Genome Resources disease annotations
Evidence codes: IAGP association of genotype and phenotype; IEA electronic annotation; IEP expression pattern

Associated genes (6):
- CDKN1A (cyclin dependent kinase inhibitor 1A): marker via orthology, IEA based on Cdkn1a (Rno)
- IL13 (interleukin 13): implicated via orthology, IEA based on Il13 (Rno)
- IL17A (interleukin 17A): marker via orthology, IEA based on Il17a (Rno)
- LGALS1 (galectin 1): marker via orthology, IEA based on Lgals1 (Rno)
- NR3C1 (nuclear receptor subfamily 3 group C member 1): marker, IEP PMID:17890747
- STAT6 (signal transducer and activator of transcription 6): implicated, IAGP PMID:12900808; IAGP PMID:19011907

Shown not to apply (1):
- STAT6 : not implicated, IAGP PMID:15687724

Disease: lipoid nephrosis
A kidney disease with no or minimal histological glomerular changes on light microscopy and with no immune deposits. It is characterized by lipid accumulation in the epithelial cells of KIDNEY TUBULES and in the URINE. Patients usually show NEPHROTIC SYNDROME indicating the presence of PROTEINURIA with accompanying EDEMA.
Identifier: DOID:10966
Synonyms: Glomerulopathies, Minimal Change; Idiopathic Minimal Change Nephrotic Syndrome; Lipoid Nephroses; Minimal Change Disease; Minimal Change Diseases; Minimal Change Glomerulonephritides
Parent terms: is a nephrotic syndrome; is a nephrosis; is a glomerulonephritis
